# AT2G28810 (part 1 of 6)

Organism: Arabidopsis thaliana
Source: AGRIS AtRegNet

DAP-seq targets, PMID 27203113 (14603):
AT1G66870, AT5G29807, AIL5, AT2G28570, AT2G24950, AT2G04480, ELO3, AT1G75460, AT3G25130, AT3G21970, AT1G36110, AIR3, XTH16, AT2G44304, AT4G18820, AT2G41960, ORP4A, AT2G15720, AT4G05595, ERL2, AT5G15120, UGP2, AT5G49665, SPHK2, AT5G01890,
SNL3, AT5G10200, FRB1, WRKY15, AT5G59450, AT5G64220, TBL24, AT5G43535, AT2G31710, AT3G58660, UGT73B2, AT2G17150, SIP4, AT5G38400, LOG3, PEP, AT1G64920, AT3G60670, AT4G09587, AT3G46585, ARF20, AT1G24388, PIRL5, ATSERAT3;1, AT3G01790,
EXPA8, AT3G24750, ROPGEF14, AT1G26790, RTFL10, AT2G35859, AT4G05220, AT2G07030, IREG1, AT5G18755, RAP2.7, AT2G15017, AT5G60760, MIR823, AT2G10980, RGP2, AT3G05980, HAB1, AT1G61353, AT2G23945, AT1G61930, LCR39, NTT1, SUVR5, AT3G03270,
TT12, ACHT5, TCP2, AT3G44160, P4H5, AT5G53010, AT4G05170, AT1G35630, AT5G65370, AT2G37435, MAPKKK16, AT3G19230, AT2G20597, AT5G03330, AT2G13350, RFR1, EXO70C2, CIPK4, AT1G13520, AT3G32047, AT2G02515, AT2G31820, AT1G76892, AT5G15725, AT5G54148,
AT4G28564, OZS1, AT5G50350, PAP15, AT3G32925, AT5G27965, AT5G09940, AT1G04030, AT3G22040, AT3G27680, MYB59, BGLU40, AT3G22410, WRKY66, MYB117, PDF1B, DRIP1, ATDOF4.2, TGA7, AT1G49440, AT5G42940, CIPK1, AT2G34123, AT5G05310, AT1G02020,
AT5G50090, FBW2, VAMP727, AT4G19670, SIEL, AT2G27160, AT1G03440, AT1G50590, AT4G00910, AT1G24148, SPP, LCBK2, KCO5, AT4G18975, AT5G01210, AT5G47250, STOP1, AT2G05845, AT3G44690, LCR36, AT3G30456, AT5G38960, DDI1, AT1G31990, AT4G24110,
ASG5, AT4G27570, AT4G32670, AT5G62290, AT1G68526, AT1G05380, AT5G47730, AT2G25030, AT1G21670, EDA12, UFO, AT3G22961, AT1G61090, AT1G47400, CASP, SRP2, AT2G31540, AT1G77655, AT3G11773, AT3G47130, AT5G11930, AT5G09210, AT4G19250, AT1G61470, LAC10,
AT3G26616, CHIA, AT2G24617, AT3G13510, AT1G47495, AT5G52660, FRA1, AT5G40920, AT3G30582, AT3G45190, AT4G24430, AT1G76360, SPA1, AT2G27560, TPS7, ATC, AT4G18530, HD1, AT2G38010, AT4G21500, MRLK, AT5G47800, AT4G03440, 4CL2, SHOT1,
AT2G31850, AT1G14345, AT2G22942, AT5G11820, MLO1, AT2G05950, DTA4, CSD2, AT1G47340, AT1G52430, NAGK, AT5G34852, AT5G15110, AT2G23520, AT1G30310, MCA1, MYB48, AT5G18980, nMAT1, AT1G13605, AT1G61240, DML1, ZIFL2, AT4G07696, CLV3,
emb1579, AT1G46552, MPK15, WPP2, AT2G26270, MYB113, AT2G25780, AT2G38180, AT5G25490, AT4G01600, AT4G13210, AT1G53410, AT4G14403, AT4G03370, UMAMIT17, PHO1, AT3G52900, CYP71A15, BGAL17, CLE26, AT3G60210, AT5G19740, SOB3, AT3G44070, AT2G17110,
AT2G05647, GolS4, AT1G30060, SGP2, ERS1, CYP76C3, AT4G02620, AT1G24320, AT4G24170, cPT9, AT3G03370, AT5G35120, AT3G30803, AT5G42860, CHR38, AT1G71710, ABP1, AT3G51130, AT1G27200, APA1, AT3G43990, SNC4, NAC075, AT4G16140, AT3G20360,
EMB1290, AT1G64510, ACR7, AFP2, KUP6, ATTPS6, AT4G22785, PGL1, AT3G03560, AT2G43235, UGT76E1, AT4G29950, AT5G05790, STRS2, SKIP6, AT3G57210, AT3G19100, AT5G08480, CID7, PHO1;H1, TES, AT5G53640, AT5G32875, AT1G10385, AT4G19440,
AT4G07460, SLK3, SUVH7, AT1G68500, ATXR6, sks13, AT5G13240, AT5G21535, AT1G11070, AT1G10660, NAC014, AT5G44578, AT5G27820, CSY3, AT4G14450, RAC2, AT1G31050, AT3G03440, AT3G13980, PMEAMT, ACA2, AT1G23240, AT4G31110, AT5G53090, AT3G29636,
AT2G01060, AT2G41225, AT3G13130, AT5G17830, AT4G04925, GRF2, AT2G13706, AGL94, AT3G53560, AT1G10120, AT3G59350, AT3G15680, SWEET3, AT1G21810, ATG18H, AT1G04501, NRT1.8, AT4G11590, HCF136, AT1G28002, AT5G03660, AT5G49525, AT3G17560, AT2G26267, AT5G57150,
AT3G60690, ROC2, AT2G02050, AT1G18770, DAR2, AT4G08190, PCR11, GS2, ABF1, PAP19, ADT4, AT5G56369, AT3G03150, TAF12, PUP2, AT5G65980, AT5G35914, AT3G02160, ACS4, IDD14, OFP8, AT1G52696, BAN, AT5G13350, CRF11,
LOV1, AT2G27610, PDV1, ARGAH1, AT3G07450, AT1G47265, GDU6, LHCB2.2, AT4G23860, DCL1, AT5G61470, SPX2, SK11, AT5G22970, CUC2, AT3G58877, AT1G04570, AT1G13640, AT3G13662, AT5G15010, AT5G27603, RD19, MKP1, AT3G04330, AT4G04580,
FAS2, AT1G01305, AT3G04970, RHA1B, AT5G35425, GFAT, AT4G00905, AT1G49170, AT5G66500, AT5G27750, SRP3, AT1G80200, AVA-P1, MYB104, AT3G23255, AT3G45443, RAB8, ACR8, GSTU23, AT4G28650, GID1B, CHX27, AT5G43415, IRX15-L, GlcNAc1pUT2,
LHCA4, AT4G34630, AT1G47390, AT5G26790, AT1G24560, AT4G38900, AT1G50410, BLH7, CYP705A5, CAX2, AT1G78860, AT2G15270, CRA1, AT5G55140, AT1G45256, ANNAT2, AT2G21310, AT1G56700, AT5G62360, AT3G61950, LIS, AT5G30123, CNGC18, AT2G19300, AT3G60340,
AT3G53235, AT1G14518, GRF1, AT1G48830, AT5G41960, AT1G56415, AT3G55470, RPK2, EXO, CID9, HA3, AT5G43120, AT3G05193, SERAT3;2, AT1G56210, AT1G64050, AT3G06890, CRR2, AT4G21895, AT3G05990, AT5G32975, AT1G21500, AT5G18470, PRMT4B, EMB3113,
AT5G51490, OXP1, AT4G17690, RAD23D, AT1G56460, AT4G32930, AT1G33330, AT2G33400, AT2G27850, GER3, AT3G58320, AT2G30780, AT5G16720, AT1G42570, ATXRCC1, AT3G30455, UTR6, AT5G28253, scpl39, AT3G54270, ZIFL1, AT5G40060, AT2G02700, AT2G05803, AT3G05900,
SDR1, AT5G61345, SCR, AT4G03063, PI-4KBETA2, AT3G42680, AO1, TXR1, AT1G74010, AT2G15750, AT1G58235, RPL23AB, RPL18AA, LCB1, AT3G28350, DCL4, AT2G06770, VPS35C, AT5G04670, AT3G55566, AT3G58140, RAC10, HAI3, AT3G28600, AT5G25770,
DML3, CYCA3;3, AFB4, EPR1, PLIM2b, AT2G37750, IQD3, XIH, CIP1, ABCG11, AT1G51410, AT3G30250, AT1G10850, AT4G37110, AT5G46170, CBSX5, AT5G17650, AO, AT5G06470, SAR1B, AT5G46620, GulLO6, GASA1, AT1G09010, AT2G20724,
AT5G14710, AT1G29700, AT1G48900, AMI1, AT3G61020, AT1G33880, AT1G36020, CYCA2;3, AT3G02220, AT3G12010, AT1G45180, LHCB2.1, AT5G60580, AT2G28120, AT4G02930, BRXL1, AT2G01275, AT2G28507, TBL1, MPPalpha, PECT1, ATG2, AT4G28930, AT1G17640, CYP72A8,
AT5G34867, AT1G06990, AT1G75610, AT5G14120, AT2G23300, AT1G68670, AT1G34500, AT1G26930, AT5G38840, AT3G31450, AT3G27250, AT1G35183, NAC080, AT4G08800, AT3G52905, AT4G18030, HSP18.2, AT5G38310, AT1G73885, AT5G58330, AT1G36390, AT1G56390, AT5G34864, RCK, AT5G06790,
CDS1, AT5G22450, NUDT22, AT3G56520, MYB99, AT5G58412, AT2G15150, AT2G40240, MIR413, LFY, NPG1, AT3G30712, GSTF11, AT4G01897, VGDH2, EHB1, IRX14-L, AT4G38050, AT3G28855, scpl46, AT3G49305, AT2G38304, AT4G32175, AT3G54080, AT4G15610,
TBL35, HA8, AT3G15534, AT5G43066, AT5G28463, AT1G33855, AT3G58020, CYCD3;1, RHS17, MYA1, AT1G52310, AT3G17270, MIR402, AT1G22700, U2.4, AT5G33428, AT3G19850, CRK33, SNRK2.9, SNF7.2, SSR16, AT3G17265, HAI2, RL4, HA9,
BPS2, AT4G06491, AT2G40350, AT1G35980, ALY1, AT1G57700, AT5G28469, AGL20, SAT32, PRE5, AT5G16030, EXPA12, AT3G45550, AT1G58280, TOC120, ORP4B, AT5G28230, AT3G09200, AT5G64460, AT4G07780, AT4G33900, AT3G44050, AT3G13500, CRK38, AT5G22860,
AT2G34350, AT3G15935, AT2G40420, GA2OX8, PDCB1, AT4G22900, AT1G77885, PUM6, AP4.3A, NCED5, AT4G32290, AT2G42140, SK9, SGA2, SLAH4, AT3G43572, AT2G07580, PUX2, AT5G63087, AT1G57775, AT1G55928, AT5G35643, SFR2, AT2G19920, AT4G16460,
PSAD-1, HDG7, EOL1, AT3G48710, AT5G41900, AT2G19420, AT5G13225, AT1G04720, AT4G23720, AVP1, AT1G12650, AT1G12380, AT4G31260, AT1G18210, JAZ5, AT3G50350, AT1G21060, AT3G60710, AT4G09440, AT2G22610, Pnsl5, AT3G07720, UMAMIT45, AT4G39230, PFA-DSP2,
ERD2, SMT2, ATFP8, AT4G09390, AT4G19829, AT1G18470, AT4G28330, AT1G47813, MLP28, MT2A, AT3G60940, AT4G35295, AT3G49630, AT3G26910, AT5G39532, AT3G51057, AT3G59650, AT4G19940, AT1G69160, ABCB28, AT1G49560, PAP3, AT5G44150, AT3G51470, FRS4,
AT5G56810, AT2G09960, AT3G46110, AT3G27210, AT3G28153, AT4G22545, AT2G05970, AT1G25530, AT1G64540, AT1G17910, AT2G38370, BRG2, AT5G01990, AT2G03300, AT3G27330, AT5G33402, emb1427, AT4G05620, AT1G61890, AGL82, AT1G20180, AT3G13010, AT3G08840, AT1G05030, HB18,
AT3G06150, AT3G16580, MIR164c, AT4G35840, AT1G61920, AT5G42223, RDUF2, MIR166e, AT4G28430, BCAT4, TEL1, AT4G05616, AT4G29240, AT4G17370, MUS81, ARO4, CYCB2;4, CCB1, AT5G53080, AT3G23300, AT1G24600, AST56, AT3G46190, AT3G10610, AT1G63920,
NAC011, ALC, AT2G03360, AT5G22090, AT3G57880, CBL1, BLI, AT1G32570, AT5G35932, AT3G52580, AT5G18150, AT3G02120, AT1G14570, AT1G06730, SHP2, AT3G02480, CYP735A2, AT5G52055, AT5G05960, AT4G03290, AT1G33250, AT2G01680, AT2G34110, AT5G63100, AT4G30500,
AT1G65240, AT3G07320, CYP707A1, AT2G43945, AT1G27100, PTAC12, AT5G18260, AT3G66654, TRM14, AT5G36930, MEE59, AT5G35430, AT4G30040, AT4G08090, AT5G64880, AT3G49960, AT4G09150, AT5G28225, AT4G27090, CHX6A, AT5G43755, PDLP6, AT4G15160, AT1G66940, AT1G73440,
AT2G11220, AT3G27040, HSP81-3, AT3G30710, AT2G17930, AT2G26390, AT3G52130, AT5G08139, AT3G43730, GT13, AT1G70270, AT3G63240, PIRL4, LCR3, AT4G10210, AT3G44810, AT2G21045, cPT5, AT1G21020, WAV2, AT5G09770, THO1, AT1G11820, PARVUS, AT1G42200,
AT3G22142, AT5G06380, AT2G35410, DIN10, CHR8, AT2G29210, AT1G31900, AT2G03970, AT5G21105, AT5G51470, AT2G25730, AT1G22610, PPX2, AT5G39493, CLE17, RBP47A, AT1G67325, GRIK1, ZAT11, AT1G64730, ABCG24, AT1G75970, AT4G00975, NHX2, AT1G62760,
LCR15, AT1G58070, GYRB1, AT3G30391, AT1G47930, GDU7, PUB4, AT3G50540, AT2G05580, CPD, RIP4, LCR34, AT3G29769, AT3G42550, CRK20, ENODL12, AT2G22795, AT3G13030, ANT1, MYB14, AT5G35610, CDT1A, EMB2794, AT4G06688, AT5G28487,
AT5G62623, MYB47, SAG13, AT3G47965, AT1G55152, AT3G15260, AT4G23930, RR22, AT5G40830, RD20, AT3G27809, UGE3, AT1G42703, ACR1, AT5G18600, AT1G65760, AT3G23680, AT4G14330, AT5G53800, AT5G44418, AT1G32530, AT5G48970, AT2G24240, AT4G37520, EMB2753,
CYCA1;2, AT5G49870, AT5G25310, RALFL4, KEA6, PPC2, AT3G58630, TIC55-II, AT2G10253, HB24, RTFL13, OEP80, AT1G28306, AT5G56910, AT3G32040, AT1G47900, AT2G40995, AT4G16748, AT4G10290, AT2G39020, EXPA1, GGPS3, LHCB4.2, AT1G16510, VCS,
AT4G16162, AT3G29470, AT5G36937, ML1, LCR29, BRX, ORP2A, AT5G42420, BBX21, BS1, IQD6, AT4G34555, AT3G45420, AT3G56880, AT4G12115, AT4G08630, AT5G15870, AT1G46336, AT3G13560, AT3G15970, AT1G79470, AT3G29771, AT5G04980, AT1G19010, NRPD2B,
AT3G23190, AT1G21560, AT5G25280, VPS34, FLS1, TCP20, RLK, AT4G03566, BXL1, AT3G30703, CAT4, AT3G01690, MEE5, AT4G14990, AT5G59020, AT2G28200, AT5G38370, AT1G32980, UGT85A7, AT5G33285, HBI1, AT1G23270, AT5G26160, NADK3, AT3G57450,
MIR417, AT1G73130, AT5G34880, AT4G15020, NAC096, PDE338, AT2G40360, AT3G46384, AT4G26920, ckl5, AT1G33790, AT1G14180, AT4G35510, AT2G26600, AT2G32910, AT4G28815, AT3G32904, AAE11, AT5G46780, AT5G06260, AT5G11840, AT4G03824, AT5G46030, AT5G58375, RPS18C,
AT3G56580, AT2G25565, AT5G32628, MYB17, AT5G28642, AT5G35540, AT5G48175, COPT4, KEA2, AT3G42924, AT3G50320, ZIP3, LAS, MES10, SCAB1, AT3G48570, AT1G33709, AT5G12190, AT2G23171, PUB25, KRP6, AT4G29770, AT1G14240, AAP3, AT1G20470,
AT2G40110, AT1G05085, LpxB, HHP1, AT4G37820, WAVE5, AT2G39260, AT3G33103, CBSX6, AT2G05200, AT4G33130, AT1G61575, AT5G45745, UMAMIT23, AT1G21738, AT1G06420, JAZ7, AT3G11450, DGK7, AT5G01732, AT5G66815, AT1G01840, AT5G12060, AT5G21950, AT1G50120,
AT1G57906, SERK1, MIR865, AT2G16300, AT3G29510, AT4G15670, DXPS3, AT4G31430, PAP20, AT4G39630, AT5G51190, AT4G03200, AT4G11670, AT5G03580, AT3G24480, AT3G28157, AT1G31772, AT3G43870, AT3G04590, AT3G43090, AT1G27595, AT5G49840, AT1G51355, AT5G03495, AT5G16010,
AT5G23212, PRMT7, AT4G15260, XTH32, AT1G13485, AT3G30211, AT1G33420, AT4G30970, AT3G06750, AT1G19040, TPR5, AT1G47300, AT4G39790, AT3G46360, AT1G58460, AT2G05050, HDA7, AT1G57760, AT3G09405, FC1, AT3G45400, AT1G44760, AT3G46690, AT4G29680, PKT4,
AT5G50780, AT2G34290, UBQ12, VPS45, AT3G11964, AT5G53940, AT5G32702, AT4G08860, AT3G45080, AT1G37036, AT1G35560, AT5G19130, CDF2, AT1G17495, Hsp81.4, TRZ4, JAL23, AT5G65500, AT5G23575, AT4G16500, MYB119, MSI1, WRKY48, CPK29, ECA3,
AT3G49300, AT4G08652, TCH2, scpl47, AT2G13940, SETH5, AT3G24710, AT3G46270, MYB10, AT1G61270, AT5G23027, AT5G08520, AT4G39810, AT3G33187, AT1G79630, AT1G11060, AT1G23710, AT3G19320, AT2G03937, AT3G02490, AT5G11475, CYCD5;1, AT1G36100, AT2G16290, COX15,
AT1G68250, AT1G27220, RABG3E, MAP65-9, AT1G33340, AT1G07473, QWRF8, GRP23, AT1G79780, HKL1, MBD7, AT3G30705, PAA1, CTEXP, SPL7, UBP26, PUM17, AT3G30122, GSL04, AT1G61900, AT1G32020, AT5G56830, AT3G60960, TAF2, NHL3,
SCRM2, AT5G46300, AT4G26630, BGLU17, A/N-InvF, NF-YB7, BGLU1, CAMBP25, NIP5;1, AT4G01590, RFC3, AT5G29560, AT1G36095, SWEET14, CARB, AT5G45630, AT1G55690, SCRL9, ALDH6B2, AT4G08310, AT5G27345, AT5G05010, RDR2, AT2G03500, ZFN2,
AT2G25770, UBQ10, AT5G53820, AT3G45540, ZPR1, AT2G16990, AT1G76700, AT2G39850, UPL5, AT1G47570, AT5G35207, AT2G31390, AT3G62270, PP2-B14, ACR10, CYP705A12, PGIP1, AT1G32650, AT3G43420, AT1G80130, AT1G44890, SGT1A, AT1G69080, AT3G30837, UBQ4,
AT4G25410, AT1G52110, MIR319a, AT3G62630, AT5G25305, CYP71A27, AT2G26450, AT2G43141, RAB7B, AT1G58120, AT3G03010, AT2G24285, AT3G56720, SK3, AT3G05340, AT3G43546, AT5G05670, AT5G60750, AT3G43450, AT2G30660, AT4G14480, AT2G05330, AT4G10200, HB-3, AT4G28370,
AT2G02720, HSP91, AT3G57785, AT1G60640, EXT4, AT3G30187, AT3G22232, AT3G52700, Cand7, AT1G52470, AT5G59830, AT3G61160, AT3G49307, GRV2, AT4G15242, AT1G70740, AT1G64330, AT1G32390, BAS, AT3G07810, AT1G76380, RSL1, AT4G15953, AT2G24990, AT2G47780,
MT1A, PDF1.3, AT3G13624, RHA2A, AT4G00940, AT5G01200, AT2G13170, AT5G30490, AT2G46662, AT5G35180, SUB1, AT2G38950, SK6, AT1G80400, AT3G11580, HMG2, AT4G38480, AT5G53144, AT5G50900, SOT7, AT1G56630, PHT1;2, RKP, GSL10, AT2G23070,
BRL1, AT4G04320, AT3G30848, URH1, AT1G36225, LECRKA4.2, AT5G46080, BCA3, PP2-A12, AT5G55896, APK, AT1G42480, AT5G18130, AT4G23580, AT5G51560, MYB305, AT1G29000, AT2G20650, AT2G47440, SWEET1, CPK24, AT4G09690, AT2G01990, PUB17, AT2G16250,
ATOZI1, AT1G56620, AT2G37930, SLK2, MS2, PUM10, emb1027, AT3G14595, AT5G57770, AT5G24735, FAB1, SUVR4, AT5G06010, AT4G14380, AT2G17140, AT4G37080, AT1G36730, AT4G09170, AT2G14200, ARAD1, CLPP3, AGL34, AT5G58200, AT3G13770, CIPK3,
Tic62, HA1, AT2G15045, SHA, AT5G57130, AT4G32370, TOR, sks18, AT5G55270, AT4G34750, LEC2, AT1G67820, AT5G57710, PEPKR1, AT4G04423, AT5G62900, emb1067, AT1G71070, PAL3, AT4G12410, AT2G03972, TIM50, AT1G03740, CYP79A3P, AT3G23245,
PYL10, SDH4, MCM5, PSB29, AT4G08960, AT5G18770, AT2G04100, AT3G31915, SC3, AT5G24879, AT3G42542, AT1G58050, NIP4;1, AT3G31440, AT2G28460, AT4G07915, ZPR2, AT1G63410, AT4G07786, AT5G50150, AT5G66440, MIR447a, SS3, AT4G26470, AT5G40490,
LTP3, AT2G04220, AT3G28980, AT5G35601, LBA1, AT1G78170, TOP1ALPHA, FTRA2, AT1G18720, AT4G04460, AT4G09300, AT2G37870, AT1G35200, AT3G07290, AT1G27290, scpl23, AT4G11310, AT5G19250, AT1G56242, AT2G01422, AT1G59535, AT1G23040, AT5G52050, TRM15, AT4G19970,
XBAT34, AT1G70000, ARF18, AT3G32389, AT1G30660, UMAMIT14, LTP2, GT72B1, SSN2, AT5G03830, AT4G14900, PP2-A13, AT1G31870, AT2G37290, AT1G61190, LPPepsilon2, AT1G17860, MAP1D, AT1G30200, AT1G75180, AT5G15022, AT2G24615, AT1G36970, AT5G06830, AT3G18773,
AT3G58240, AT2G36570, AT1G67365, AT3G51075, AT1G30690, PCL1, AT3G18870, TPR14, AT4G23670, AT4G38790, AT5G15560, VND7, AT3G48420, AT5G28662, AT4G37445, AT4G18335, AT5G08750, ACR9, ATAUX2-11, AT5G61570, AT1G75990, AT1G51670, AT5G48710, AT5G33306, AT1G60095,
AT5G35400, AT3G29772, AT1G54460, PRB1, AT1G07128, AT4G20340, AT3G02910, AT4G28840, SDN1, AT2G07360, ABS2, AGP27, AT3G26590, AT4G12900, AT1G24570, AT3G28870, AT5G48500, bZIP6, MIR867, EOL2, MPK17, TRM26, AT4G19420, AT1G31460, Phox1,
VOZ1, AT3G16851, AT2G11030, AT1G09920, ATH1, ATS, TPPF, AT2G06140, AT5G55560, AT5G21970, AT2G28720, SARK, MYB118, AT1G58040, AT1G72420, ABC4, MAKR5, AP19, BETA-OHASE 2, emb2735, AT1G17430, KIN11, AT2G16385, bHLH104, AT2G23700,
AT5G23680, TIF3B1, AT2G32000, VLN4, AT4G33070, NAC047, AT5G56745, AT2G18530, GRP16, AT3G26000, AT4G16830, ATOEP16-2, AT2G43590, BON1, AT5G41765, AT5G52670, CLE8, AT4G16563, AT2G38780, ATL15, HDK, AT2G17880, AT3G31367, AT3G55860, AT5G56460,
AT3G27090, AT5G48675, AT4G18810, AT1G77600, AGP31, AT3G31630, SAB, AT2G16980, AT1G53800, B120, AT2G36410, AT5G62890, AT4G34035, AT4G39750, AT3G28530, AT1G77746, AT1G20735, AT3G49720, AT3G05345, AT5G22080, CDPK9, AT3G25727, AT4G36860, AT3G30335, AT1G22100,
NUDT9, AT5G60370, FAR4, AT1G56310, AT5G61100, AT4G23440, AT1G23560, VPS54, AT1G34320, DOT2, AT1G03180, HD2C, AT3G22160, GILT, AT5G07410, AT3G03670, AT3G17940, AT1G14040, AT1G53785, MAPKKK9, MIR418, AT1G29380, AT1G77700, AT2G46915, AT1G73380,
SPDS1, TET3, AT3G32975, AT1G55590, AT1G19840, AT5G35280, CAM1, AT3G03700, BIM1, AT1G36485, AT1G27750, AT4G34320, AT3G13433, AT3G32940, AT4G00960, AT1G12250, AT3G62380, ADC2, EC1.4, BCAT-1, AT1G62490, AT5G35753, SHW1, AT1G57600, AT2G04460,
AT4G05523, AT3G26850, ACHT4, GA2OX4, iPGAM1, AT2G43371, AT4G32860, AT3G07920, AT2G15325, BRD4, AT3G42545, ANX2, AT2G07791, AT1G07210, APT2, AT3G46086, AT1G07985, AT5G04650, AT3G32031, AT5G36903, AT3G28295, AT3G17950, AT1G76290, MIPS3, AT5G38270,
MUG6, TLP11, AT3G21680, FUM2, AT4G21215, AT4G35380, AT1G05930, AT2G14770, AT1G29640, AT5G40290, MAX2, U3D, PCR2, GATL3, TRM22, AT3G47570, AT2G19120, YDA, HUB1, AT2G26695, AT5G01300, AT1G32110, AT2G31700, AGP14, YLS5,
AT2G41170, EBS, AT5G23665, AT4G28690, EMB1030, AT5G22430, AT5G33253, AT5G52975, AT1G21150, NAP5, AT3G22104, AVA-P2, AT2G23142, GATA19, AT2G28105, PPC3, AT5G49900, AT3G45070, AT5G09340, AT5G11325, MTO2, mSFC1, HB30, CPK6, AT5G08540,
J8, AT3G23960, AT2G36630, AT1G05650, AT4G38810, AT5G04880, HB52, AT5G66950, ETT, DRM3, AT4G35733, AT5G16660, AT3G09970, BGLU19, AT1G74055, AT2G16050, AT1G04800, WR3, AT1G70420, AT1G70944, AT1G52615, AT3G17500, AT3G43123, AT1G76240, AT5G10970,
AT1G27570, AT4G39195, AT3G49270, AT1G43690, AT3G45248, SPL, AT4G15630, AT1G27180, ACT7, SHR, ZPR4, AT1G56130, AT5G64100, CDT1, AT1G44780, AT3G43146, AT1G37120, AT4G08115, AT1G06170, AT3G59068, AT2G44581, CAP1, AT5G37530, AT4G37608, AT5G35050,
BCCP2, AT3G10330, COL9, AT5G67020, ATL8, PNG1, AT3G05937, MAP2B, NAC010, GDAP1, AT3G29738, AT5G44680, AT5G51840, AT3G25580, AT1G37867, AT2G11005, PG2, AT5G49250, AT2G25975, AT2G02680, FC2, AT5G47790, AT4G21920, GONST5, LUP1,
AT3G50040, CPI1, AT5G15200, AT1G36406, EMB2423, AT2G38250, MPL1, AT5G19900, CIPK17, AT5G10290, LUL4, UGD2, AT2G17970, AT2G24170, AT5G03890, LBD9, AT4G14743, AT2G20740, AT1G12080, CES, AT1G05675, AT1G77780, AT3G15450, AT5G20700, ELF4-L2,
AT1G24530, AAE16, AT5G22530, AT4G03120, AT3G48380, BIG, LigB, AT3G27470, AT3G10750, AT1G56670, AT3G16020, AT1G11960, PAO5, AT5G57060, bZIP58, AT4G24977, PNP-A, EXP3, CEF, AT1G02391, AT2G14190, CLE44, HCF208, PLA2-DELTA, MEA,
AT2G23060, AT3G26430, YUC6, AT1G20380, MYB16, AT5G05657, GTR2, APRR2, SWEET8, AT1G49790, AT1G36933, ATPXG2, BFT, AT1G51645, CSLD5, EDA3, AT5G27900, AT5G56440, AT5G40130, AT4G04375, AT5G28262, AT1G50750, AT1G77660, AT1G29965, SAG20,
AT2G46940, AT1G43777, AT5G54410, KCS5, AT2G40430, MIF2, ABCA7, AT5G20810, PFT1, EICBP.B, CIPK12, ABCB13, AT4G02120, AT2G11240, AT1G79020, ASL9, AT5G16550, AT4G08071, PUM9, AT3G25090, TBL32, AT1G28390, AT5G67265, AT1G35537, AT1G66173,
AT3G62870, ATG8E, AT2G48020, AT4G04293, SWEET11, AT2G18240, AT1G02190, AT5G38070, IND, AT1G41860, RR12, AT5G40710, AT2G24680, AT1G25370, AT3G56130, NEK2, AT4G30820, TOC75-IV, NPH4, AT2G19970, AT5G06630, UBP21, YSL5, ADR1, STP1,
AT3G23170, AT5G18661, AT3G42203, NIP2;1, AT3G30510, PHB, AT2G31590, AT3G03930, AT2G16450, AT5G36240, CAMS1, SYP124, AT5G57670, VAP27-1, AT5G62580, AT1G48980, AT2G27060, AT3G43826, AT5G07620, AT3G44245, AT5G28170, NPQ7, AT1G29357, SPS3F, AT1G77060,
AT2G27240, AT1G71015, CYP705A4, AT5G23170, AT3G26890, LIL3:1, AT4G09647, WPP1, AT1G42580, AT1G33890, AT3G09375, AT5G23235, AT5G13980, AT1G72840, AT4G13495, AT3G43521, RAB1A, AT1G05550, KUP11, CYP715A1, AT5G20820, AT5G35960, AT3G20730, AT5G28190, AT2G15170,
AT3G02750, AT5G08010, AAP4, AOAT2, TBP2, AT2G41233, AT2G13970, HAG2, AT1G16500, AT1G35450, EMB1444, UMAMIT25, AT5G19175, AT2G11165, UMAMIT43-psi, AT5G44585, LpxK, AT4G33690, AT2G26030, AtS40-3, ARFB1C, AT5G57210, ACR4, RTFL15, AT1G61740,
AT2G27130, AT2G18360, AT4G02480, AT5G09430, LrgB, AT3G18940, AT4G19060, AT4G08570, AT3G10470, AT5G28897, G18E, ABCG39, CIL, AT3G57710, TL29, AT3G06435, AT2G34080, AT2G06980, AT3G27390, AT1G43624, DEL1, AT1G60680, AT3G18020, PHT4;2, AT4G04260,
AT3G57910, HB4, AT2G07600, AT2G24330, CID4, AT4G32272, AT5G44320, SUS6, AT5G17270, AT5G17725, AT4G10655, AT4G24060, AFB3, NHX5, AT2G45670, AT3G45555, HB32, AT3G14360, STP2, LUL3, AT4G05018, ARFA1D, AT2G04110, EDA40, AT4G14530,
alpha-ADR, AT4G36440, AT1G62210, AT4G34480, AT5G04210, AT1G05270, AT4G32820, AT1G64880, HDG9, PGSIP1, NUDT20, AT5G28823, HLS1, AT1G07690, ICK5, ENODL14, MS5, THX, AT5G57720, AT2G44850, emb2734, CSLG2, ACL5, AT2G01630, AT5G27238,
emb2170, DTA2, AT3G24690, SSL1, ZW18, AT5G22190, AT1G48080, PUM20, TT1, AT5G40150, XRI1, TLP3, AT1G14600, DES1, BMY3, AT3G57340, SWEET12, PID, AT2G26940, AT5G56790, AT4G34170, AT1G14910, AT2G18323, AT1G02990, AT1G24212,
DMR6, EMB2719, AT4G38070, AT1G34047, AP3, AT4G20800, AT5G15240, AT2G07042, CYP82F1, AT4G19300, AT1G56660, CCT, AT5G62030, LCR84, AT3G15690, AT1G74630, AT4G15390, AT3G50730, AT1G71900, UBP22, AT5G54067, AT5G63905, AT4G10925, TGH, FLA11,
AT1G24000, CKS, CSLE1, AT2G22805, AT1G15330, AT1G49260, VEL3, PIP5K2, AT5G64550, AT3G02242, AT3G44950, AT5G44660, AT3G30520, FRA3, AT5G09876, AT3G06995, AT4G01180, AT3G01750, AT1G75260, MIOX5, AFB5, AT3G24740, AT5G54480, AT-P4H-1, EFE,
SERAT2;2, AT5G64341, AT3G30690, AGL91, AT2G06095, AT4G35750, ERD10, AT2G05390, AT5G18407, VPS2.3, NRAMP3, AT5G23470, AT5G41685, TET8, AT2G44280, AT1G27461, MOL1, AT5G66710, TIFY7, MAPKKK15, AT4G15830, AT3G26470, AT2G38710, AT4G22250, AT3G57500,
AT2G03990, AT1G80810, ST2B, AT2G15340, LCR31, SAC51, AT5G45428, CSY5, AT2G21780, AT1G12170, AT4G01670, AT4G08347, AT2G06040, AT1G65032, AT2G44530, RAN1, ABCG23, MYB82, AT2G38920, AT1G32220, AT4G03140, AT5G21090, AT2G07742, AT1G71480, AT5G50290,
AT3G05620, AT4G29790, NUDX15, AT1G68470, UMAMIT47, WOX5, ATCSLA09, SGP1, HVA22H, AT4G19095, AT2G16405, AT1G53935, AT3G47610, AT1G11950, AT3G21410, AT5G48020, AT3G08020, AT3G22260, EDA21, AT4G18840, AT5G17980, FAD2, AT5G64735, AT4G27240, AGL62,
AT5G12360, AT3G07274, PDV2, AT5G51080, AT3G56810, AT2G10608, AT3G18210, G6PD2, AT4G04000, PRN, AT1G29290, AT4G30630, AT5G04750, EDA30, AT5G14495, AT4G30790, RVE2, WOX11, SAD1, AT4G07890, VAMP725, AT3G58760, TPS2, AT1G32920, ACP2,
AT3G21080, AT2G28150, AT4G40011, RUP2, AT1G30280, DGL1, AT3G22850, MIA40, PTAC4, AT2G07155, ABCC8, AT4G04972, GRF6, AT5G59110, AT1G34060, RLM1, PIRL2, ATB' DELTA, AT3G17340, AT5G07970, AT3G29140, EXO70A3, AT2G44430, GBF4, RAP2.6,
AT5G10710, AT3G19274, ELF3, CERK1, AT5G22780, PPDK, AT5G20120, AT1G68430, AT3G11590, AT2G02498, AT3G51980, AT2G14600, AT1G58643, AT1G17940, AT1G05060, AT3G56408, CIPK25, AT1G68568, AT2G04580, AT1G80030, SCRL14, BGAL2, AT2G35850, AT5G01140, AT4G09750,
AT1G50470, AT4G04614, AT5G51150, AT5G01849, AT5G53960, AT4G23390, TRM30, ORP2B, AT3G13680, AT5G38870, AT2G10960, SPC98, TIC, WOX4, AT5G37732, AT2G32560, AT1G33230, AT4G11440, MIR781a, AT2G37910, AT4G33890, AT3G45430, AT4G34975, WOX12, LBD18,
DYL1, AT4G26483, AT1G49370, AT1G65940, PSKR2, AT1G48230, AT4G18340, AT4G27840, NRT1:2, AT1G67250, AT4G07936, GUS1, LHCB2.3, AT4G10740, AT3G26040, MP, PAB8, NHL2, AT5G61260, AT5G09450, VHA-A3, PEX6, AT4G04953, AT1G70990, AT5G23400,
SK32, AT5G52770, AT5G46890, AT2G14070, AT3G12730, SKOR, DHS1, AT2G30450, AT5G64430, PDCB4, CYCD1;1, AT5G46270, EDA32, AT1G10820, SGR9, NAI2, AT3G07510, HTA6, AT4G13285, AT1G70130, GDU4, AT5G41190, ATSAC1B, MYB46, AT1G19530,
IAR4, AT2G32850, PAHX, AT5G24190, AT3G25590, RRC1, AT5G28865, AT1G25550, AT3G22022, LPP3, APC8, AT1G20820, CNGC8, SK1, LBD42, AT1G69900, NHX8, AT5G25615, IRT3, AT4G01650, AT3G05165, GSTU27, AT3G25700, AT1G14640, AT5G19875
